# Abnormal rib cage morphology

Organism: Homo sapiens
Source: Human Phenotype Ontology gene annotations
Further genes annotated only to more specific terms: 402

A morphological anomaly of the rib cage.

Genes with this phenotype in their diseases (11):
- AR (androgen receptor): partial androgen insensitivity syndrome (OMIM:312300)
- B3GALT6 (beta-1,3-galactosyltransferase 6): spondyloepimetaphyseal dysplasia with joint laxity, type 1, with or without fractures (OMIM:271640)
- EFNB1 (ephrin B1): craniofrontonasal syndrome (OMIM:304110)
- GNPTAB (N-acetylglucosamine-1-phosphate transferase subunits alpha and beta): mucolipidosis type II (OMIM:252500)
- IGF1R (insulin like growth factor 1 receptor): growth delay due to insulin-like growth factor I resistance (OMIM:270450)
- MAN2B1 (mannosidase alpha class 2B member 1): alpha-mannosidosis (OMIM:248500)
- MGAT2 (alpha-1,6-mannosyl-glycoprotein 2-beta-N-acetylglucosaminyltransferase): MGAT2-congenital disorder of glycosylation (OMIM:212066)
- NEB (nebulin): nemaline myopathy 2 (OMIM:256030)
- ORC1 (origin recognition complex subunit 1): Meier-Gorlin syndrome 1 (OMIM:224690)
- SELENON (selenoprotein N): rigid spine muscular dystrophy 1 (OMIM:602771)
- TRPV4 (transient receptor potential cation channel subfamily V member 4): spondylometaphyseal dysplasia, Kozlowski type (OMIM:184252)

Identifier: HP:0001547
Synonyms: Abnormality of the rib cage
Parent terms: is a Abnormal thorax morphology
Child terms with annotated genes: Abnormal rib morphology (345); Deformed rib cage (7); Asymmetry of the thorax (12); Bell-shaped thorax (34); Abnormal facility in opposing the shoulders (1); Restricted chest movement (1); Thoracic dysplasia (7); Enlarged thorax (70)
